Relations of Homo sapiens ZNRF2P1 in curated interaction databases, through Pathway Commons

ZNRF2P1 interacts with CCNDBP1 (BioGRID) [PMID 25416956]; DDX39A (BioGRID) [PMID 32393512]; HNRNPK (BioGRID) [PMID 25416956]; KRT31 (BioGRID) [PMID 25416956]; KRT40 (BioGRID) [PMID 25416956]; KRTAP10-3 (BioGRID) [PMID 25416956]; USHBP1 (BioGRID) [PMID 25416956]; VIRMA (BioGRID) [PMID 29507755].